Organism: Xenopus laevis
Source: Alliance of Genome Resources disease annotations
Evidence codes: IEA electronic annotation

Associated genes (1):
- pold1.L (polymerase (DNA directed), delta 1, catalytic subunit L homeolog): implicated via orthology, IEA based on POLD1 (Hsa)

Disease: immunodeficiency 120
A combined T cell and B cell immunodeficiency that is characterized by the onset of recurrent upper and lower respiratory tract infections in early childhood and that has material basis in homozygous or compound heterozygous mutation in the POLD1 gene on chromosome 19q13.
Identifier: DOID:0061086
Parent terms: is a autosomal recessive disease; is a combined T cell and B cell immunodeficiency
